regulation of RIG-I signaling pathway
Gallus gallus, Gene Ontology annotations

Any process that modulates the frequency, rate or extent of the RIG-I signaling pathway.

Identifier: GO:0039535
Synonyms: regulation of DDX58 signaling pathway; regulation of retinoic acid inducible gene I signaling pathway; regulation of RIG-I signalling pathway
Parent terms: is a regulation of cytoplasmic pattern recognition receptor signaling pathway
Regulates: regulates RIG-I signaling pathway
Child terms with annotated genes: negative regulation of RIG-I signaling pathway (5); positive regulation of RIG-I signaling pathway (5)
Aspect: biological process
Evidence codes: IEA electronic annotation

Genes annotated directly (1):
- GLTSCR2 (glioma tumor suppressor candidate region gene 2): involved in, IEA

Further genes annotated to more specific terms (9):
- ANKRD17 (ankyrin repeat domain 17)
- C1QBP (complement C1q binding protein)
- DDX60 (DExD/H-box helicase 60)
- DHX58 (DExH-box helicase 58)
- GPATCH3 (G-patch domain containing 3)
- NLRX1 (NLR family member X1)
- PUM2 (pumilio RNA binding family member 2)
- UFD1 (ubiquitin recognition factor in ER associated degradation 1)
- ZAP1 (zinc finger antiviral protein 1)
